transcription initiation at RNA polymerase III promoter
Caenorhabditis elegans, Gene Ontology annotations

A transcription initiation process that takes place at a RNA polymerase III gene promoter. Transfer RNAs (tRNA) genes, as well as some other non-coding RNAs, are transcribed by RNA polymerase III.

Identifier: GO:0006384
Synonyms: transcription initiation from Pol III promoter; transcription initiation from RNA polymerase III promoter
Parent terms: is a DNA-templated transcription initiation; part of transcription by RNA polymerase III
Child terms with annotated genes: RNA polymerase III preinitiation complex assembly (1)
Aspect: biological process
Evidence codes: IBA biological aspect of ancestor; IEA electronic annotation; NAS non-traceable author statement

Genes annotated directly (20):
- rpc-2 (DNA-directed RNA polymerase subunit beta): involved in, NAS PMID:16877568
- rpb-12 (DNA-directed RNA polymerases I, II, and III subunit RPABC4): involved in, NAS PMID:16877568
- rpb-6 (putative DNA-directed RNA polymerases I, II, and III subunit RPABC2): involved in, NAS PMID:16877568
- tftc-5 (General transcription factor 3C polypeptide 5): involved in, IEA; IBA
- rpc-11 (DNA-directed RNA polymerase subunit;TFIIS-type domain-containing protein): involved in, NAS PMID:16877568
- let-611 (DNA-directed RNA polymerase III subunit RPC3): involved in, NAS PMID:16877568
- rpb-5 (DNA-directed RNA polymerases I, II, and III subunit RPABC1): involved in, NAS PMID:16877568
- tftc-3 (TPR_REGION domain-containing protein): involved in, IBA
- rpac-40 (DNA-directed RNA polymerases I and III subunit RPAC1): involved in, NAS PMID:16877568
- W09C3.4 (putative DNA-directed RNA polymerase III subunit RPC6): involved in, NAS PMID:16877568; IEA
- F26E4.4 (DNA-directed RNA polymerase III subunit RPC4): involved in, NAS PMID:16877568
- rpb-8 (putative DNA-directed RNA polymerases I, II, and III subunit RPABC3): involved in, NAS PMID:16877568
- M106.7 (DNA-directed RNA polymerase III subunit RPC9): involved in, NAS PMID:16877568; IEA; IBA
- Y47G6A.9 (DNA-directed RNA polymerase III subunit): involved in, NAS PMID:16877568
- rpac-19 (putative DNA-directed RNA polymerases I and III subunit RPAC2): involved in, NAS PMID:16877568
- W06E11.1 (RNB domain-containing protein): involved in, NAS PMID:16877568
- rpc-25 (DNA-directed RNA polymerase III subunit RPC8): involved in, NAS PMID:16877568; IBA
- rpc-1 (DNA-directed RNA polymerase subunit): involved in, NAS PMID:16877568
- tftc-1 (GTF3C1 extended winged-helix domain-containing protein): involved in, IEA; IBA
- rpb-10 (DNA-directed RNA polymerases I, II, and III subunit RPABC5): involved in, NAS PMID:16877568

Complexes and other annotated entities (1):
- DNA-directed RNA polymerase III complex: involved in, NAS PMID:16877568

Further genes annotated to more specific terms (1):
- vep-1 (Myb-like domain-containing protein)
